drug dependence
Homo sapiens, Harmonizome dataset DISEASES Text-mining Gene-Disease Association Evidence Scores

Disorders related to substance abuse, the side effects of a medication, or toxin exposure. (Experimental Factor Ontology, EFO_0003890)

Set type: disease
Association: gene-disease associations from automated text-mining of biomedical literature
Measurement: association by text-mining

Genes (281):
OPRM1, DRD2, CNR1, DSTN, PDYN, FOS, NPFF, DRD3, DRD4, SLC6A4, SLC6A3, CHRNA5, ANKK1, FYB1, OPRD1, OPRK1, PENK, CRH, CREB1, NISCH, CHRNA3, ZCRB1, FOSB, CHRNB3, ANKFN1,
FGD1, FAM53B, ADCY2, CCKBR, CHRNB4, GABRA2, COMT, GRM2, CHRNA6, TTC12, TH, OPRL1, GRIN2B, POMC, DRD1, MAOA, MANEA, CCK, GABBR1, ADH7, FAAH, DBH, DAD1, HTR2A, SLC1A2,
GRIA1, AUTS2, BDNF, INTS8, NRXN3, CRHR1, CPLX4, CREB3, MAOB, PNOC, CPLX3, HCRTR2, GRM5, EPHB1, UBE3C, ALDH2, ADORA1, TPH2, CHRNA4, KPNA3, CHRM5, HOMER2, GRIN2A, CALY, GAL,
HOMER1, SLC6A2, SNPH, RGMB, ARRB1, KCNJ9, DRD5, ADCY8, HCRT, CHRNA2, HTR3B, GABRA6, CSNK1E, ACP4, NPY2R, ARF4, ADH1A, ADH1B, SYT2, CDNF, VAMP1, CYP2D7, CYP2D6, CLOCK, ADH6,
SLC18A2, CCKAR, CPLX1, LY96, GALR3, GABRB2, NPY5R, CREB3L4, DLL1, ADH4, GGA3, GDNF, GLS2, MC5R, TECR, CPLX2, IFI44L, EPHB2, VIPR2, CIRBP, CALM3, CALM2, CAMK2A, CALM1, SLC23A1,
GRM7, HCRTR1, SULT2A1, SPATA21, HSPH1, GRM1, PRL, ADCY4, FLVCR2, CNTN3, NCOR2, AKR7A3, ADGRL4, ADCY7, NOS1, NOTO, GALR1, TAC1, CHRNB2, SLC1A6, GABRA1, PIR, SLC1A3, DNAJC5, TAC3,
NPY1R, CORT, ADORA2A, ADCY1, ADCY3, GRM3, MOGS, MAPK7, SRD5A1, ACTG1, ADCY10, GAD1, INSC, NPY, STXBP1, ADCY9, SYT1, HTR1B, DBI, OPN3, RAB3A, TACR3, ADCY6, FOLH1, ADRA1A,
ADCY5, PATE1, GGN, ZDHHC23, DCXR, STX8, NTF3, NPS, NPSR1, SIX4, MFRP, PPP1R1B, EIF2AK3, GABRG2, ABAT, FOXD3, COCH, NRG1, AIM2, FHL1, ADRA2A, TRPV1, MGP, RGS4, CHST14,
ACTB, GABRB3, PRDM16, CAMK2G, HTR2C, HTR1A, TDO2, CYP2C19, GBE1, CRHR2, PTPRN2, PER2, CXADR, AGPS, CKMT2, FKBP5, PLOD1, REL, DTNBP1, NSF, EFNB1, ASPN, ARRB2, HTR3A, CKMT1B,
GYPA, SUCLG2, MEGF6, APEH, MPIG6B, NOVA2, NR1I3, LRPAP1, NRL, NPR1, GUCY2C, NOCT, TAP1, PLCG1, NOS2, HSPB1, PEBP1, ITGB1, ABCB1, PER3, CYP2A6, CYP2C8, GDF5, HAS1, NTSR1,
MARS1, SLC4A1, NR1I2, ADRA1D, BCHE, CTSA, BEST1, TRPC6, PSENEN, NEUROD1, EXT1, F2R, LYVE1, RNASE2, HSP90AA1, STX1A, CHM, NLE1, UGT1A6, MGAM, HSPA4, HSPA8, CYP2B6, ENO2, JUN,
CNTF, CYP2C9, TPH1, DNAJB1, GNB3, VCP
